Organism: Homo sapiens
Source: Enrichr library PFOCR Pathways 2023
Set type: genes read from a pathway figure of a published paper
Resource: https://pfocr.wikipathways.org/

Genes (22):
CRH, LCAT, ATF2, NPY2R, ADM, ADCYAP1, KRT1, TH, CRHR1, KCNK9, PRLHR, GLS, GAL, CARTPT, SHH, PRKCE, UCN, PLP2, SCARB1, ELK1, JUN, POMC

Gene set: PMC6986441 F2
Study: PMC6986441
